GO term: fusion of sperm to egg plasma membrane involved in single fertilization
Species: Sus scrofa
Database: Gene Ontology annotations
Description: The binding and fusion of a sperm, with the plasma membrane of the oocyte as part of the process of single fertilization. In sperm with flagella, binding occurs at the posterior (post-acrosomal) region of the sperm head.
Identifier: GO:0007342
Parent terms: is a cellular process involved in reproduction in multicellular organism; part of single fertilization
Aspect: biological process
Evidence codes: IBA biological aspect of ancestor; IEA electronic annotation; ISS sequence or structural similarity

Genes annotated directly (2):
- CD9 (CD9 molecule): involved in, ISS
- LYZL4 (lysozyme like 4): involved in, IBA

Genes annotated directly: involved in, IEA; IBA (6):
F1SP87 C16orf92 SOFU1 SPESP1 TMEM95 SPACA6

Genes annotated directly: involved in, IBA; IEA (4):
- FREY1 (Frey regulator of sperm-oocyte fusion 1)
- IZUMO1R (IZUMO1 receptor, JUNO)
- LYZL6 (lysozyme like 6)
- SPACA3 (sperm acrosome associated 3)

Genes annotated directly: involved in, IEA (4):
- IZUMO1 (izumo sperm-oocyte fusion 1)
- SPPL2C (signal peptide peptidase like 2C)
- SPAM1 (sperm adhesion molecule 1)
- DCST1 (DC-STAMP domain containing 1)
